Therapeutic Target Database, successful target

Drugs by highest clinical status
Approved: Sodium bicarbonate (blocker); Flunarizine (blocker)
Phase 2: ABT-639 (modulator)
Phase 1: Mibefradil (inhibitor)
Preclinical: TTA-A8 (antagonist)
Terminated: U-92032 (inhibitor)
Investigative: GNF-PF-4599 (inhibitor); GNF-PF-1967 (inhibitor); HYP-10 (blocker); Z 944 (modulator); DP-3005 (blocker); TTL-1177 (inhibitor); KST-5468 (antagonist); KYS-05001 (inhibitor); KYS-05077 (inhibitor); KYS-05080 (inhibitor); Cis-N,5-dibenzyl-6-oxomorpholine-3-carboxamide (inhibitor); KYS-05050 (inhibitor); KYS-05042 (inhibitor); KYS-05041 (inhibitor); KYS-05040 (inhibitor); ML218 (blocker (channel blocker))

Function: Voltage-sensitive calcium channel that gives rise to T-type calcium currents. T-type calcium channels belong to the "low-voltage activated (LVA)" group. A particularity of this type of channel is an opening at quite negative potentials, and a voltage-dependent inactivation. T-type channels serve pacemaking functions in both central neurons and cardiac nodal cells and support calcium signaling in secretory cells and vascular smooth muscle (Probable). They may also be involved in the modulation of firing patterns of neurons. In the adrenal zona glomerulosa, participates in the signaling pathway leading to aldosterone production in response to either AGT/angiotensin II, or hyperkalemia.
Class: Voltage-gated ion channel
Synonyms: Voltage-gated calcium channel subunit alpha Cav3.2; Voltage-dependent T-type calcium channel subunit alpha-1H; Low-voltage-activated calcium channel alpha1 3.2 subunit
Gene: CACNA1H
Target: Voltage-gated calcium channel alpha Cav3.2 (CACNA1H)
